positive regulation of monocyte aggregation
Canis lupus familiaris, Gene Ontology annotations

Any process that activates or increases the frequency, rate or extent of monocyte aggregation.

Identifier: GO:1900625
Synonyms: activation of mononuclear phagocyte aggregation; positive regulation of mononuclear phagocyte aggregation; up regulation of monocyte aggregation; up regulation of mononuclear phagocyte aggregation; up-regulation of monocyte aggregation; up-regulation of mononuclear phagocyte aggregation
Parent terms: is a regulation of monocyte aggregation; is a positive regulation of leukocyte cell-cell adhesion
Regulates: positively regulates monocyte aggregation
Aspect: biological process
Evidence codes: IEA electronic annotation

Genes annotated directly (2):
- HAS2 (hyaluronan synthase 2): involved in, IEA
- NR4A3 (nuclear receptor subfamily 4 group A member 3): involved in, IEA
